Disease: Mitral Valve Stenosis
Species: Homo sapiens
Database: DisGeNET, all sources
UMLS: C0026269
Class: Disease or Syndrome

Score 0.1 to 0.3 (17):
- ABCC6 (ATP binding cassette subfamily C member 6)
- NKX2-5 (NK2 homeobox 5)
- FBN1 (fibrillin 1)
- GBA1 (glucosylceramidase beta 1)
- GJA1 (gap junction protein alpha 1)
- IFNB1 (interferon beta 1)
- NOTCH2 (notch receptor 2)
- PLD1 (phospholipase D1)
- UBE2A (ubiquitin conjugating enzyme E2 A)
- ZNF148 (zinc finger protein 148)
- LZTR1 (leucine zipper like post translational regulator 1)
- CHST3 (carbohydrate sulfotransferase 3)
- ADAMTSL2 (ADAMTS like 2)
- HAAO (3-hydroxyanthranilate 3,4-dioxygenase)
- MCTP2 (multiple C2 and transmembrane domain containing 2)
- XYLT1 (xylosyltransferase 1)
- XYLT2 (xylosyltransferase 2)

Score below 0.1, mostly text-mined (152):
CSF2, LAMC2, MBP, SERPINA1, HLA-DRB1, NEFL, TNF, CISH, ACE, HLA-DPB1, IL1A, IL1B, IL1RN, IL2RA, IL10, IL17A, MB, CIITA, NOTCH1, TNFRSF11B, TRBV20OR9-2, VDR, SPARCL1, IL22, MIR155,
MIR21, MIR326, LINC01672, ADRB2, AGER, ALB, APOE, B2M, BDKRB1, BDNF, BMP4, BTF3P11, C3, CAT, CD1D, CD1E, CD14, CD68, CHI3L1, CCR5, COL2A1, COL11A2, COMT, CPB2, CRP,
DPP4, DMTN, EPHB2, ERG, ERV3-1, GATA3, GFAP, GRM4, GRM8, HCCS, HLA-DQA1, HLA-DRB5, HMOX1, IFNAR1, IFNAR2, IFNG, IL3, IL4, IL6, IL6ST, IL13, IL18, IRS1, ISG20, ITGA4,
KLRB1, KNG1, LAG3, LALBA, LBR, LEP, LIF, MIF, MMP2, MMP3, MPO, MTR, MX1, MYCN, MYT1, NFE2L2, NFKB1, NPHS1, NPPB, CLDN11, SERPINE1, PEPD, PLAT, PML, PON1,
PRKAR1A, MAPK1, PRL, RELN, PSMB6, PTPN2, PTX3, CCL2, CCL20, SELPLG, SLC2A4, SNCA, SOD1, SULT1E1, TAP2, TGFB1, TGFB3, TH, TLR4, TNFRSF1A, TP73, VEGFA, YY1, SYN3, TNFSF11,
ADIPOQ, ATG5, TNFSF15, NR1H4, CXCL13, RAB3GAP1, SIRT1, DLL1, FOXP3, DESI2, BFAR, IL23A, IL17D, TUG1, MYDGF, IL21, ARHGAP24, HAVCR2, HELB, CYP2R1, RBM45, IL27, HCAR2, MIR132, MIR200A,
CD24, LOC102723971
